GO term: co-receptor binding
Species: Xenopus laevis
Database: Gene Ontology annotations
Description: Binding to a coreceptor. A coreceptor acts in cooperation with a primary receptor to transmit a signal within the cell.
Identifier: GO:0039706
Parent terms: is a protein binding
Aspect: molecular function
Evidence codes: IPI physical interaction

Genes annotated directly (1):
- dkk1.S (dickkopf WNT signaling pathway inhibitor 1 S homeolog): enables, IPI with UniProtKB:O75581 (part of negative regulation of Wnt signaling pathway) PMID:11357136
